GOBP_CELLULAR_RESPONSE_TO_METAL_ION
Mus musculus, MSigDB 2026.2.Mm, GO biological process

cellular response to metal ion

Exact source: GO:0071248

Members (197):
Adcy1, Hsd17b1, Tuba1a, Cybb, Acer1, Hvcn1, Nfatc1, Cdkn1b, Micu2, Trf, Fosb, Sumo1, Hnrnpa1, Slc39a8, Braf, Eif2s1, Prkaa2, Kcnq3, Calr, Mef2c, Prkaa1, Fn1, Mapt, Tfap2a, Nptx1,
Ireb2, Alox15, Grin2a, Gsk3a, Ppif, Smdt1, Cyp1a2, Slc12a2, Kcna1, Ncstn, Cpne8, Jun, Glra1, Slc13a2, Wnt5a, Glra3, Atp7a, Spag16, Prnp, Gsn, Cyp1a1, Cldn1, Rasgrp2, Fbp1, Cpne7,
B2m, Ryr1, Kcnj1, Micu1, Hsp90b1, Slc25a23, Kcnb1, Ucp2, Prnd, Stk39, A3galt2, Mt4, Kcnh1, Cdh1, Nfe2l2, Plcd1, Cpne2, Crhbp, Hfe, Kcnj10, Itpkc, Sod1, Pkd2, Cpne1, Hmox1,
Ccnb1, Tigar, Slc1a1, Kcnq2, Trpm2, Mt3, Nek7, Ppp5c, Foxa2, Adcy7, Asph, Tfr2, Prkn, Fas, Nlgn1, Snca, Smpd3, Dlg2, Dlg4, Mtf1, Bnip3, Inhbb, Hpca, Becn1, Fos,
Slc25a24, Cpne5, Slc25a39, Bmp6, Cpne3, Itpkb, Wnk1, Slfn14, Mef2a, Add1, Iqgap1, Daxx, Smpd1, Hspa8, Mcoln1, Nfatc2, Alox5ap, Sox2, Eef2k, Lce1d, Cpne4, Clic4, Mt2, Nrxn1, P2rx4,
Rasa4, Star, Rasal1, Mt1, Tfrc, Akap5, Ube2d2b, Micu3, Kcnk3, Nfatc3, Atp7b, Lrrk2, Shh, Syt1, Crp, Serpinf1, Atp13a2, Edn1, Plcg2, Abcc9, Neurod2, Hesx1, Atf4, Pparg, Bace1,
Ect2, Junb, Gabrb3, Gabrg2, Slc11a1, Tspo, Creb1, Cer1, Myog, Dpys, Chp2, Mylk, Dpep1, Adgrv1, Mecp2, Lgmn, Cyp2a5, Aqp2, Krt10, Id2, Slc13a5, Gpr39, Glra2, Ank3, Aqp1,
Hsf1, Tlr9, Nfe2l1, Guca1a, Adcy8, Jund, Cpne9, Cebpa, Scn5a, Slc41a1, Carf, Abcb6, Akt1, Itpka, Cfh, Fabp4, Endog, Ryr3, Alad, Nfatc4, Capn3, Cpne6
